SH2D2A (Homo sapiens): relations recorded in curated interaction databases

SH2D2A interacts with APPL1 (IntAct/BioGRID) [PMID 25814554]; AR (IntAct/BioGRID) [PMID 24728074]; ARID5A (IntAct/BioGRID) [PMID 25814554]; ASB3 (IntAct/BioGRID) [PMID 25814554]; CLCN2 (BioGRID) [PMID 33961781]; CRK (IntAct/BioGRID) [PMID 25814554]; DAPK1 (IntAct/BioGRID) [PMID 29513927]; DCAF12L1 (IntAct/BioGRID) [PMID 25814554]; EGFR (IntAct/BioGRID) [PMID 16273093, 22973453]; ERBB2 (IntAct/BioGRID) [PMID 16273093, 22973453]; ERBB3 (BioGRID) [PMID 22973453]; ERBB4 (BioGRID) [PMID 22973453]; FSBP (IntAct/BioGRID) [PMID 25814554]; GAB1 (IntAct/BioGRID) [PMID 24728074]; HAVCR2 (IntAct) [PMID 26492563]; IL18BP (HPRD) [PMID 12640115]; ITK (HPRD) [PMID 10587356]; KDM1B (IntAct/BioGRID) [PMID 26186194, 28514442, 33961781]; KDR (BIND/BioGRID/HPRD) [PMID 10692392, 15962004, 22689825]; KIT (IntAct/BioGRID) [PMID 24728074]; LASP1 (IntAct/BioGRID) [PMID 25814554]; LCK (IntAct/HPRD) [PMID 10553045, 15827961, 16839418]; LINC02875 (IntAct/BioGRID) [PMID 25814554]; LNX1 (IntAct/BioGRID) [PMID 25814554]; LRRFIP1 (IntAct/BioGRID) [PMID 25814554].
SH2D2A interacts with LRRK1 (BioGRID) [PMID 29513927]; MAP3K2 (BioGRID) [PMID 11073940, 12640115]; MAPK7 (IntAct/BioGRID) [PMID 21988832]; MET (IntAct/BioGRID) [PMID 24728074]; MFHAS1 (IntAct/BioGRID) [PMID 29513927]; NAA16 (IntAct/BioGRID) [PMID 25814554]; PEAK1 (IntAct/BioGRID) [PMID 26186194, 28514442, 33961781]; PIK3R1 (IntAct/BioGRID) [PMID 25814554]; PIK3R3 (IntAct/BioGRID) [PMID 25814554]; PLCG1 (HPRD) [PMID 10692392]; PLEKHB1 (IntAct/BioGRID) [PMID 25814554]; PPP1R21 (IntAct/BioGRID) [PMID 25814554]; PTK2 (IntAct/BioGRID) [PMID 25814554]; RAD54B (BioGRID) [PMID 25814554]; RNF123 (BioGRID) [PMID 29676528]; SMAD2 (BioGRID) [PMID 16806069]; SMAD3 (BioGRID) [PMID 16806069]; SOCS3 (IntAct/BioGRID) [PMID 25814554]; SPTB (IntAct/BioGRID) [PMID 25814554]; SRC (BIND/BioGRID) [PMID 15962004, 22689825]; STAT3 (IntAct/BioGRID) [PMID 25814554]; SYK (IntAct/BioGRID) [PMID 25416956]; TENT5A (IntAct/BioGRID) [PMID 25814554]; TENT5B (IntAct/BioGRID) [PMID 25814554]; TSC1 (IntAct/BioGRID) [PMID 25814554].
SH2D2A interacts with TXK (HPRD) [PMID 10587356]; VCP (IntAct/BioGRID) [PMID 15752563]; ZHX3 (IntAct/BioGRID) [PMID 25814554]; ZSCAN1 (IntAct/BioGRID) [PMID 25814554].